# SP1 (Sp1 transcription factor)

Organism: Homo sapiens
Source: ChEA3 tissue library, lymphatic
Content: genes co-expressed with the factor in samples of this tissue

Co-expressed genes (300):
SETD2, USP24, KDM3B, MED13, EP300, DYRK1A, ANKRD17, BRD10, CNOT1, PHF3, NIPBL, PRRC2C, GATAD2B, ALMS1, RALGAPB, KMT2A, NCOA1, ASH1L, RFX7, ZNF398, SETD5, HIVEP1, NUP153, CEP350, RBM33,
ZNF609, ICE1, PIAS1, USF3, TET2, KAT6A, SCAF8, BRAF, WAPL, KANSL1, POGZ, SPEN, CREBBP, ATXN7, TNKS2, MTRNR2L11, HIVEP2, CDK12, SIN3A, SIPA1L1, SMAD4, USP34, CHD2, RBM27, FBXL20,
SESN3, BPTF, AFF1, ZNF746, KMT2C, NECTIN4-AS1, CHD8, TAB2, KLHL24, SERTAD2, ELK4, BAZ1B, WNK1, AL691477.1, PHC3, PRPF8, ETV6, DICER1, MGA, PBRM1, PTBP3, LARP4B, ATXN7L1, KDM3A, AKAP11,
RP11-274B21.1, ZC3H11A, SMCR8, RNF38, OTUD4, USP7, CCNI, WAC, NSD3, SEC24B, ASXL2, PIK3C3, PCM1, SP3, AGFG1, SMARCC1, C12orf42, NSD1, SLAIN2, ZCCHC2, JARID2, GNA13, NCOA6, VPS13D, IKZF1,
AC004824.1, AC004824.2, TTC3, REL, UBR5, SCAF4, FAM193A, MED14, GSK3B, PATL1, BAZ1A, SLFN5, RNF169, UBR4, ZNF175, TCF20, NF1, CLASP1, PAXIP1, MED13L, SLC12A6, PTP4A2, RP11-392O18.2, SIMC1, RUNX1,
AC005086.2, AFTPH, TMEM131, TRIP12, PLAGL2, TAF4B, CCNT1, TP53BP2, PAPOLA, EDEM1, BACH2, ZNF8, PABPC1, EPB41, CHD6, DDX6, KDM7A, POU2F1, ARID5B, BRWD3, REST, ZNF623, TMEM131L, SOD2, PRDM2,
NIN, PUM2, INO80, TLK2, BRPF3, ARFGEF1, ATP6V0A2, MTRNR2L6, IGKV1-6, DOP1A, MARF1, MLLT10, MSL2, DIDO1, PPTC7, RNMT, MED1, AC131263.1, LYST, HMGN1P2, PHACTR2P1, GAB2, ZFC3H1, AKR1B15, ARID2,
SMAD3, RSBN1, UBXN7, JMJD1C, UBN2, TNRC6B, IGLJ3, PCF11, LRCH1, GID4, TSPYL3, TRRAP, TNKS, PRDM4, OXSR1, MYCBP2, ACVR2B, MTRNR2L8, IFNAR1, AGO1, ITCH, DCAF16, DNAJC19P5, AIG1P1, CCR7,
PAPOLG, CBL, H1-4, ZNF506, ZBTB34, RP11-397P13.6, ZDHHC2, ATXN2, OLA1P3, TRAJ27, AC010733.5, SMG1, ZNF160, ZNF507, ATXN3, KIAA1328, PUM1, ETV3, DCAKD, ZBTB18, USP37, CDYL, TRAV39, KAT6B, XRN1,
RALGAPA1, CTD-2017C7.3, ZEB1, ARL10, ZHX2, ZNF141, MEX3C, ZNF264, NDE1, DOCK11, SERPINB2, PDZD8, KMT2E, RP11-536C10.3, EMSY, SART3, ADNP, HK2, TRBV24-1, USP9X, AP000936.1, DDX18, MTRNR2L1, CXCL5, TRAV26-1,
DDX17, FAM117B, CEP95, ATP11B, ITPKB, UBQLN1, CTD-2339M3.1, CTCF, B4GALT1, TNFAIP6, TEX10, ERC1, BACH1, ZNF37A, SIK3, PIKFYVE, FRYL, CEP97, PGBD4P1, AC007347.1, ANKHD1-EIF4EBP3, UTY, IL1B, ZBTB25, SLF2,
FOXP1, CTD-2010I16.1, VN1R83P, AC090154.1, XCR1, PRP4K, TPR, RLF, LARP1, RP11-484L7.2, ABLIM1, TUT4, RP11-712B9.6, FYB1, TUT7, MTRNR2L10, PSME4, BICRAL, PDS5A, ICE2, CD3G, ETS1, BOD1L1, RAB22A, ZNF510
